# negative regulation of hepatocyte apoptotic process

Organism: Canis lupus familiaris
Source: Gene Ontology annotations
Aspect: biological process
Evidence codes: IEA electronic annotation

Any process that stops, prevents or reduces the frequency, rate or extent of hepatocyte apoptotic process.

Genes annotated directly (2):
- PRKAA1 (protein kinase AMP-activated catalytic subunit alpha 1): involved in, IEA
- PRKAA2 (protein kinase AMP-activated catalytic subunit alpha 2): involved in, IEA

Identifier: GO:1903944
Synonyms: down regulation of hepatocyte apoptotic process; down-regulation of hepatocyte apoptotic process; downregulation of hepatocyte apoptotic process
Parent terms: is a regulation of hepatocyte apoptotic process; is a negative regulation of epithelial cell apoptotic process
Regulates: negatively regulates hepatocyte apoptotic process
